Organism: Canis lupus familiaris
Source: Gene Ontology annotations
Aspect: biological process
Evidence codes: IBA biological aspect of ancestor; IEA electronic annotation

Genes annotated directly (1):
- TRIM32 (tripartite motif containing 32): involved in, IBA

Genes annotated directly: involved in, IEA (6):
- UBE2K (ubiquitin conjugating enzyme E2 K)
- PRKN (parkin RBR E3 ubiquitin protein ligase)
- MMP8 (matrix metallopeptidase 8)
- TRAF2 (TNF receptor associated factor 2)
- A0A8I3N543
- ADAM10 (ADAM metallopeptidase domain 10)

GO term: positive regulation of tumor necrosis factor-mediated signaling pathway
Any process that activates or increases the frequency, rate or extent of tumor necrosis factor-mediated signaling pathway.
Identifier: GO:1903265
Synonyms: positive regulation of tumor necrosis factor-mediated signalling pathway; up regulation of tumor necrosis factor-mediated signaling pathway; up regulation of tumor necrosis factor-mediated signalling pathway; up-regulation of tumor necrosis factor-mediated signaling pathway; up-regulation of tumor necrosis factor-mediated signalling pathway; upregulation of tumor necrosis factor-mediated signaling pathway
Parent terms: is a positive regulation of cytokine-mediated signaling pathway; is a regulation of tumor necrosis factor-mediated signaling pathway
Regulates: positively regulates tumor necrosis factor-mediated signaling pathway
